Organism: Homo sapiens
Source: Enrichr library Rare Diseases AutoRIF ARCHS4 Predictions
Set type: genes associated with a disease
Resource: https://amp.pharm.mssm.edu/geneshot/

Genes (200):
ABCD1 ACP2 ACP5 ADORA2A ADPRH AMPD3 ANXA11 AP5Z1 ARAP1 ARHGAP31 ARHGEF2 ARPC1B ARSA BCL3 C1QA C1QC C3AR1 CAPG CAPZB CCR5 CCRL2 CD14 CD163 CD274 CD40
CD68 CEBPB CH507-9B2.1 CHMP4B CHPF2 CLCN7 CREG1 CSF1R CTDSP1 CTSA CTSB CTSD CTSL CTSZ CXCL16 CXCL3 CYBA DHX58 DPP7 DRAM1 EFHD2 EHBP1L1 EHD1 EHD4 ELF4
ELL EMILIN2 EMP3 ENG FCER1G FCGRT FERMT3 FLVCR2 FOLR2 FTH1 FTL FURIN GAA GGTA1P GNAI2 GPR84 GPX1 GRAMD1A GRINA GRN GSTO1 HCK HEXB ICAM1 IER3
IFI30 IFNGR2 IKBKG IL1RN IRAK2 IRF5 ISY1-RAB43 KCNN4 LACTB LAMP1 LAPTM5 LGALS9 LGMN LHFPL2 LILRB2 LILRB4 LILRB5 LRP10 MAN2B1 MAP2K3 MAPKAPK2 METRNL MGAT1 MMP14 MMP19
MMP9 MOB3C MSC MVP MYO9B NAGLU NECTIN2 NFKB1 NFKB2 NFKBIE NINJ1 NPC2 NPL NUCB1 OAZ1 OGFR OSCAR PDGFB PFKFB3 PIK3R5 PILRA PIM3 PLAUR PLEKHM2 PLEKHO1
PLEKHO2 PLXND1 PML PNPLA6 PPIF PPP1R18 PRKCD PSAP PSTPIP2 PTPN1 RAB20 RAB35 RAB5C RAB7B RAPGEF1 RELB RHOG RNASE1 RNF19B RNH1 SBNO2 SDF4 SIGLEC1 SIGLEC9 SIRPA
SLAMF7 SLC15A3 SLC2A6 SLC43A2 SLC43A3 SOCS3 SPHK1 SPI1 SPSB1 SQOR SRC STAB1 STAT5A STK40 STX11 STXBP2 SZRD1 TAGLN2 TBXAS1 TCIRG1 TFE3 TGFB1 TICAM1 TLN1 TMBIM1
TMEM127 TMEM140 TNFAIP2 TNFRSF14 TNFRSF1A TNFRSF1B TNIP1 TOM1 TPP1 TRAF1 TRIM25 TRIP10 TSPAN33 TSPAN4 TSPO TWF2 TYMP TYROBP UNC93B1 VASP VSIG4 WDR1 ZC3H12A ZDHHC5 ZYX

Set: Primary release disorder of platelets
